# middle cerebral artery infarction

Organism: Rattus norvegicus
Source: Rat Genome Database disease ontology annotations
Evidence codes: IAGP association of genotype and phenotype; IDA direct assay; IEP expression pattern; IMP mutant phenotype; ISO sequence orthology

NECROSIS occurring in the MIDDLE CEREBRAL ARTERY distribution system which brings blood to the entire lateral aspects of each CEREBRAL HEMISPHERE. Clinical signs include impaired cognition; APHASIA; AGRAPHIA; weak and numbness in the face and arms, contralaterally or bilaterally depending on the infarction.

Genes annotated directly (206):
- Nod2 (nucleotide-binding oligomerization domain containing 2): treatment, IEP PMID:24842554
- Ghsr: IMP PMID:19352052
- Pawr (pro-apoptotic WT1 regulator): IEP PMID:19352052; ISO PMID:16403464 | treatment, ISO PMID:11323519
- Ace2: IEP PMID:24090950
- Tnfaip6: ISO from CTD PMID:12374626
- Dnmt1: ISO PMID:11726790
- Bnip3l: IEP PMID:15902200; IEP PMID:21029239
- Nefl: ISO PMID:29967576
- Epcam: IEP PMID:15950761
- Ngfr: treatment, IDA PMID:22678884
- Th: IEP PMID:21366664
- Hdac5: treatment, IEP PMID:23480850
- Slc9a1: treatment, IMP PMID:31250553
- Egr4: IEP PMID:22645329
- Sod1: IEP PMID:22133807 | treatment, IDA PMID:22001340
- S100a5: ISO from CTD PMID:25257527
- Grin1: treatment, IEP PMID:26674869; IEP PMID:30072177
- Rpl28: IEP PMID:16805800
- Icam1: ISO from CTD PMID:12374626
- Mir140: IEP PMID:27035554 | ameliorates, ISO PMID:33246036
- Inhba: ISO PMID:33345977
- Hdac2: exacerbates, ISO PMID:32239566
- Vegfa: IEP PMID:27035554 | treatment, IEP PMID:30531687; IMP PMID:29497380
- Sphk2: ISO from CTD PMID:23043544
- Cyp2e1 (cytochrome P450, family 2, subfamily e, polypeptide 1): IEP PMID:23002367
- Hspa4: IMP PMID:17473852; ISO PMID:21709150
- Serpinf1: treatment, IDA PMID:22714093
- Tgfb1: IEP PMID:31409163 | ameliorates, ISO PMID:28630232
- Gsk3b: treatment, IDA PMID:28440874
- Hmox1: treatment, IDA PMID:23870531; IEP PMID:24252362; ISO PMID:20888632
- C1qtnf6 (C1q and TNF related 6): ameliorates, IEP PMID:35322553
- Park7 (Parkinsonism associated deglycase): treatment, ISO PMID:17882163
- Plau: ISO from CTD PMID:11677890
- Ntrk2 (neurotrophic receptor tyrosine kinase 2): IEP PMID:32992173 | treatment, IDA PMID:30981830; IEP PMID:31927682
- Ikbkb (inhibitor of nuclear factor kappa B kinase subunit beta): treatment, ISO PMID:16286924
- Hdac9 (histone deacetylase 9): IEP PMID:23480850
- Calca: treatment, IEP PMID:30531687
- Pdgfra: treatment, IDA PMID:16917016
- Nox1: treatment, IEP PMID:30816157
- Runx1: IAGP PMID:24672479
- Reln: severity, ISO PMID:16438965
- Gdnf (glial cell derived neurotrophic factor): treatment, IDA PMID:20468049; IEP PMID:21347705; IEP PMID:28202057; 1 more
- Ccl7: ISO from CTD PMID:12374626
- Nefh: ISO PMID:29967576
- Rbfox3: treatment, IEP PMID:30531687
- Agt: IEP PMID:24090950
- Gapdh: IDA PMID:25882840
- Casp9: treatment, IEP PMID:26868427
- Fgf21: ISO from CTD PMID:25257527
- Hp: IEP PMID:22103620
- Gap43: treatment, IEP PMID:30531687
- Junb (JunB proto-oncogene, AP-1 transcription factor subunit): ISO from CTD PMID:12374626
- Bax: treatment, IEP PMID:23143152
- Tnf: IMP PMID:15647744 | ameliorates, IEP PMID:35322553; ISO PMID:28630232 | treatment, IEP PMID:24916922; IEP PMID:29498696
- Il1rn: treatment, ISO PMID:7790404
- Slc12a2 (solute carrier family 12 member 2): ISO PMID:27798271 | treatment, IMP PMID:12535773
- Mt3: IEP PMID:8869568
- Nqo1: IEP PMID:21120604 | treatment, IEP PMID:25069640
- Mapt (microtubule-associated protein tau): IEP PMID:28886009; ISO PMID:28886009 | treatment, IDA PMID:25903928
- Apoe (apolipoprotein E): IDA PMID:19623195
- Smox: ISO from CTD PMID:30576531
- Mir494: ameliorates, ISO PMID:31465536; ISO PMID:32239566
- Alox5: ISO from CTD PMID:19309543
- Ireb2: treatment, IEP PMID:39252618
- Atf3 (activating transcription factor 3): ISO from CTD PMID:12374626
- Ercc6: IEP PMID:9974119
- Hmgb1: treatment, IEP PMID:23480850
- Shh: treatment, ISO PMID:22324418
- S100b: IEP PMID:23595285
- Grn: treatment, ISO PMID:23972823
- Il6 (interleukin 6): ISO from CTD PMID:12374626 | treatment, IEP PMID:29498696
- Prkcg: ISO PMID:14688616
- Casp3: treatment, IDA PMID:21891976; IEP PMID:23143152; IEP PMID:26868427
- F12: ISO PMID:16533887 | treatment, ISO PMID:16533887
- Hvcn1<em2Mcwi>: IMP PMID:31250553
- Pld1: ISO from CTD PMID:12374626
- Hspd1: ISO from CTD PMID:12374626
- Camk2a: IEP PMID:14688616
- Ace: treatment, IMP PMID:24471927
- Fos: ISO from CTD PMID:12374626
- Has2: IEP PMID:11283406
- Pdgfrb: treatment, IDA PMID:16917016
- Smo: treatment, IMP PMID:23499832; IMP PMID:23696546
- Gabra6: ISO from CTD PMID:25257527
- Tnfrsf1a: IMP PMID:15647744
- Mir210: treatment, IEP PMID:34337881
- Grin3b: treatment, IEP PMID:30072177
- Htra2: IEP PMID:16978742; ISO PMID:15306124
- Ccl2: ISO from CTD PMID:12374626
- Epn1: IEP PMID:19240038
- Egr1: IEP PMID:22645329
- Edn1: ISO from CTD PMID:17197033
- Fadd: treatment, IEP PMID:23378241; ISO PMID:18950622
- Cd86: IEP PMID:19053043
- Nrg1: ameliorates, ISO PMID:30206770 | treatment, ISO PMID:20691195
- Igf1: ISO from CTD PMID:25257527
- Ina: ISO PMID:29967576
- Ghrl: treatment, IDA PMID:19352052
- Upp1: IEP PMID:18457515
- Il6r: ISO from CTD PMID:21940958
- Serpinh1: ISO from CTD PMID:12374626
- Mapk3: treatment, IDA PMID:27152455; IDA PMID:35218623
- Dicer1: IEP PMID:26294080
- Parp1: IDA PMID:25882840; ISO PMID:21311064 | treatment, IEP PMID:23143152; ISO PMID:23801245
- Sirt1: ISO PMID:23600725 | treatment, IMP PMID:23600725
- Crp: ISO PMID:15545914
- Tlr4: treatment, IEP PMID:20859668; IEP PMID:24723245
- Cxcl2: ISO from CTD PMID:12374626
- Plat: IEP PMID:14512838; ISO from CTD PMID:12297567
- Crh: IEP PMID:21741032
- Xdh: ISO from CTD PMID:12374626
- Il1b: IEP PMID:23028794; ISO from CTD PMID:25257527 | ameliorates, IEP PMID:35322553 | treatment, IEP PMID:24916922; IEP PMID:29498696
- Gch1: treatment, IEP PMID:24956890
- Nampt: treatment, IMP PMID:28495827
- Mag: treatment, IMP PMID:15678116
- Dnmt3a: IMP PMID:23516428
- Egr2: IEP PMID:22645329
- Apaf1: treatment, IEP PMID:24012531
- Bcl2: treatment, IEP PMID:23143152
- Ephb2: IEP PMID:16321245 | treatment, ISO PMID:16321245
- C3: IEP PMID:22103620; ISO from CTD PMID:23199288
- Eng: ISO PMID:24876084
- Mir19a: ISO PMID:32335212
- Arc (activity-regulated cytoskeleton-associated protein): IEP PMID:22645329
- Il10: ameliorates, ISO PMID:28630232
- Nfe2l2: treatment, IDA PMID:23880501; IDA PMID:24466583
- Casp6 (caspase 6): IEP PMID:26868427
- Slpi: treatment, IEP PMID:14500739
- Slc1a2: treatment, IEP PMID:20423712
- Trem1: ameliorates, IDA PMID:32736673
- Mir107: IEP PMID:26294080
- Cd36: treatment, ISO PMID:25216018
- Mir29b1: exacerbates, IMP PMID:35322553
- Creb1: treatment, IDA PMID:35218623
- Tlr2: ISO PMID:29039449 | treatment, IEP PMID:20859668; IEP PMID:24723245
- Hdac4 (histone deacetylase 4): treatment, IEP PMID:23480850
- Acvr2b: ISO PMID:33763412
- H19: IEP PMID:28203482; ISO PMID:32335212 | ameliorates, IMP PMID:31170091; IMP PMID:35322553; ISO PMID:28630232
- Aifm1: IEP PMID:15181376
- Grin2a: treatment, IEP PMID:30072177
- Alb: treatment, ISO PMID:22227456
- Aqp4: treatment, IEP PMID:20815926; IMP PMID:33127515
- Cxcl10: ISO PMID:10825390
- Hamp: IEP PMID:21957487
- Elane: treatment, IMP PMID:10700596
- Serpine1: IEP PMID:14512838
- Irf4: IEP PMID:25652434
- Grin2b: IEP PMID:30072177
- Acvr1: ISO PMID:33345977
- App: treatment, IEP PMID:28963051
- Ngf: ISO from CTD PMID:10408807 | treatment, IMP PMID:29409115
- Adora1: ISO from CTD PMID:23437309
- F11: ISO PMID:16533887
- Dynll1: IEP PMID:9522364
- Bcan: IEP PMID:15869933
- Fgf2: treatment, IEP PMID:30531687
- Ak1: IEP PMID:16468349
- Bdnf: treatment, IEP PMID:20417695; IEP PMID:28202057; IEP PMID:31927682; 1 more
- Cldn5: treatment, IEP PMID:24842554
- Csf3: IEP PMID:15530654 | treatment, ISO PMID:19298757
- Il5: IEP PMID:23028794
- Eif2s1: treatment, IDA PMID:23669639; IMP PMID:19763736
- Nae1: IEP PMID:21386696
- Snap91: IEP PMID:19240038
- Becn1: treatment, IMP PMID:22108007
- Kcnn4: ameliorates, IMP PMID:21750563; IMP PMID:25477223; ISO PMID:26661208
- Epo (erythropoietin): treatment, ISO PMID:20547143; ISO PMID:20833153
- Cxcr3: IEP PMID:10825390
- Il13: IEP PMID:23028794
- Nefm: ISO PMID:29967576
- Cdk5: ISO PMID:24920629
- Stat3: ISO from CTD PMID:21940958
- Nos2: IEP PMID:21959178; ISO PMID:22020035
- Grpel1: IEP PMID:12505684
- Rgma: treatment, IEP PMID:21840379; IMP PMID:23275173
- Ap2b1: IEP PMID:19240038
- Gsn: ISO PMID:18234195 | ameliorates, ISO PMID:9927495
- Nfkbia: treatment, IEP PMID:21122797
- Hvcn1: IMP PMID:31250553
- Polb: IEP PMID:17412650
- Cxcr2: ISO from CTD PMID:25257527
- Ptprz1 (protein tyrosine phosphatase, receptor type Z1): IEP PMID:15869933
- Sod2: ISO from CTD PMID:21940958
- Xrcc1 (X-ray repair cross complementing 1): IEP PMID:17412650
- Bad: treatment, IDA PMID:21891976; IDA PMID:22200499
- F2: ISO from CTD PMID:29651748
- Crtc1: treatment, IEP PMID:20417695
- Mtor: IEP PMID:24583056 | treatment, IDA PMID:21185267; IEP PMID:23777415
- Ncam1: treatment, IMP PMID:29497380; ISO PMID:32962079
- Proc: treatment, ISO PMID:24159062
- Grin3a: treatment, IDA PMID:30072177; IEP PMID:24141895
- Il11: ISO from CTD PMID:25257527
- Bnip3: IEP PMID:17379825
- Il4: IEP PMID:23028794
- Slc2a1: treatment, IEP PMID:9419067
- Glul: IEP PMID:23595285; IEP PMID:24518488 | treatment, IEP PMID:26024074; IEP PMID:26093193
- Lig3: IEP PMID:17412650
- Abcc8: treatment, IMP PMID:23149556; IMP PMID:24602692
- Il6st: ISO from CTD PMID:21940958
- Mmp9: ISO from CTD PMID:19309543 | treatment, IEP PMID:24842554
- Ogg1: treatment, IEP PMID:17920569
- Mir132: ISO PMID:33763412 | treatment, ISO PMID:33763412
- Hif1a: treatment, IDA PMID:21029239
- Ager: IEP PMID:24211797; ISO from CTD PMID:25446913
- Mapk1 (mitogen activated protein kinase 1): treatment, IDA PMID:27152455; IDA PMID:35218623
- Il22: ISO from CTD PMID:25257527

Identifier: DOID:3525
Synonyms: cerebral infarction, middle cerebral artery; Left Middle Cerebral Artery Infarction; MCA Infarction; MCAO; Middle Cerebral Artery Circulation Infarction; Middle Cerebral Artery Embolic Infarction
Parent terms: is a cerebral infarction; is a cerebral arterial disease
